positive regulation of cellular component biogenesis
Mus musculus, miEAA, miRPathDB GO Biological process mature

microRNAs (3):
- mmu-miR-142a-5p
- mmu-miR-1948-3p
- mmu-miR-2861
